Organism: Homo sapiens
Source: ChEA3 tissue library, all tissues
Content: genes co-expressed with the factor in samples of this tissue

Co-expressed genes (300):
ADGRA2, MXRA8, COL16A1, ADAM33, PCOLCE, EFEMP2, PDGFRB, MRC2, FKBP10, LAMB2, COL6A2, TWIST2, FBLN2, COL6A1, CD248, FSTL1, EMILIN1, MMP2, FBLN1, VASN, MRGPRF, LOXL1, COL1A1, SERPINH1, COL5A1,
PTK7, PODN, ARHGEF17, TIMP2, LRP1, COL1A2, PAMR1, SSC5D, GAS6, COL5A2, ADAMTS2, ISLR, FGFR1, CEMIP, SLIT3, RCN3, IGFBP4, PRRX1, SCARF2, RECK, DDR2, PRRX2, FBLN5, CDH11, EHD2,
KANK2, PXDN, KIRREL1, P3H3, GAS1, COL12A1, C1R, ADAMTS7, LZTS2, TMEM119, COL6A3, FBN1, SYDE1, MYL9, LAMC1, ABL1, FZD2, MXRA5, WNT5B, EVC, MARVELD1, CCDC80, TNS2, PARVA, LAMA4,
LAMB1, PDLIM7, BGN, CREB3L1, IGFBP6, COL3A1, LTBP2, CPZ, MFGE8, SH3PXD2B, NLGN2, THY1, LTBP4, LTBP3, SH3PXD2A, CNOT12, DCHS1, NYNRIN, ATN1, OSR2, LOXL2, ADAMTSL1, CKAP4, ACKR4, TNFRSF11B,
PLPP3, NBL1, SIX5, SELENON, RHBDF1, FBXL7, SLC12A4, HEG1, GPC1, PCDHGA12, AEBP1, ELN, THBS2, COPZ2, NID1, POFUT2, ZCCHC24, ANGPTL2, PTGIS, TSPAN9, CD81, SPARC, STC2, ZC3H7B, GLIS2,
SMO, RARG, MEGF6, SVEP1, LOX, TGFB1I1, FZD1, BOC, B3GNT9, MYO1C, BMP1, SORBS3, TRIOBP, NID2, GREM1, MYLK, TAGLN, EFS, NDST1, EXT1, TEAD2, C1S, BDKRB2, CLMP, CAVIN1,
PLOD1, CTIF, COLEC12, RRAS, MFAP4, BCAR1, SNX33, QSOX1, NOTCH3, COL14A1, FRMD6, SHC1, CYTH3, SLC39A13, ARHGEF40, PSG5, CD151, TRAM2, DAPK3, DENND2B, ITGBL1, PCDH18, MLLT1, EVA1B, GPR176,
SNED1, IGFBP2, GPX8, ATP2B4, ITGA11, CDC42BPB, MDFI, B4GALT2, ADCY6, MMP14, TEAD3, ANTXR1, RPS6KA2, PTMS, VIM, DCN, CCN1, PCGF2, COL18A1, GPSM1, LPAR1, MEGF8, ARHGEF25, TPM4, PLXNB2,
TNC, CALD1, ZNF358, TWIST1, CYBRD1, OBSL1, INPPL1, MXRA7, MXD4, TPM2, LTBP1, TBX2, OSR1, BTBD2, MAP3K6, SH3BP4, DKK3, PTPRS, WNT5A, ASAP3, FKBP9, SEPTIN11, ADM, PDZRN3, SOD3,
CYB5R3, MEOX2, ATP8B2, LAYN, VEGFC, COL15A1, NR2F2, OLFML1, ZNF219, KCNK2, HDLBP, IGFBP5, RAB11FIP5, TEAD1, HTRA1, PRSS12, CHPF, TSPAN4, MKX, HDAC7, SKI, RBPMS, LAMA2, FN1, PIP5K1C,
ARFGAP1, TSC2, ZSWIM8, NTN4, PHLDB1, PDGFRA, CNTNAP1, CTSK, IDUA, LLGL1, NFIX, TTYH3, ADAMTS10, SMTN, CHPF2, CRTAP, COL4A2, LIMS2, NR2F1, ALDH1L2, ITGB5, PLXNB1, JCAD, MTA1, AC009336.19,
NISCH, PLEKHA4, CD276, RCN1, PLXNA1, FERMT2, NXN, SYNGAP1, DVL3, DAB2IP, TMEM184B, C1QTNF5, PKDCC, APP, SDF4, DBN1, DKK2, IRAG1, GLI2, CIC, RAB13, PCDHGB5, SIN3B, SULF1, H6PD

Transcription factor: NFATC4 (nuclear factor of activated T cells 4)
